Disease: Chronic Thyroiditis
Species: Homo sapiens
Database: Rat Genome Database disease ontology annotations
Identifier: DOID:9008207
Parent terms: is a thyroiditis
Child terms with annotated genes: Hashimoto Disease (22)
Evidence codes: IAGP association of genotype and phenotype

Genes annotated directly (1):
- IFNG (interferon gamma): susceptibility, IAGP PMID:16970687

Further genes annotated to more specific terms (21):
PSMB9, HLA-DQA1, TG, CD40, HLA-DRB1, TNFSF8, BANK1, FAS, CTLA4, C1S, IL6R, IL6, PTPN22, HSPD1, TSHR, CAT, CD40LG, MBL2, TNFRSF8, ICAM1, HLA-DQB1
